Organism: Danio rerio
Source: Alliance of Genome Resources disease annotations
Evidence codes: IEA electronic annotation

Associated genes (1):
- ppfia3 (PTPRF interacting protein alpha 3): implicated via orthology, IEA based on PPFIA3 (Hsa)

Disease: Paul-Chao neurodevelopmental syndrome
An autosomal dominant intellectual developmental disorder characterized by global developmental delay, delayed walking, variably impaired intellectual development, and poor or absent speech that has material basis in heterozygous mutation in the PPFIA3 gene on chromosome 19q13.
Identifier: DOID:0070823
Synonyms: INTELLECTUAL DEVELOPMENTAL DISORDER WITH IMPAIRED SPEECH, DYSMORPHIC FACIES, AND BEHAVIORAL ABNORMALITIES; NEDPACH; PPFIA3-RELATED NEURODEVELOPMENTAL DISORDER
Parent terms: is a autosomal dominant intellectual developmental disorder; is a syndrome
